DIS3L
Homo sapiens, Enrichr library huMAP

Set type: proteins that physically interact with the named protein or belong to its complex
Resource: http://proteincomplexes.org/

Genes (9):
- C1D (C1D nuclear receptor corepressor)
- EXOSC10 (exosome component 10)
- EXOSC1 (exosome component 1)
- EXOSC5 (exosome component 5)
- MPHOSPH6 (M-phase phosphoprotein 6)
- EXOSC6 (exosome component 6)
- EXOSC8 (exosome component 8)
- EXOSC7 (exosome component 7)
- EXOSC2 (exosome component 2)
